chiasma assembly (GO:0051026)
Homo sapiens, miEAA, GO Annotations indirect mature

microRNAs (47):
- hsa-miR-1225-3p
- hsa-miR-124-3p
- hsa-miR-1253
- hsa-miR-1262
- hsa-miR-1470
- hsa-miR-187-3p
- hsa-miR-26b-5p
- hsa-miR-30c-1-3p
- hsa-miR-30c-2-3p
- hsa-miR-3150b-3p
- hsa-miR-3189-5p
- hsa-miR-3200-5p
- hsa-miR-3613-3p
- hsa-miR-3652
- hsa-miR-3663-3p
- hsa-miR-3692-5p
- hsa-miR-411-5p
- hsa-miR-4430
- hsa-miR-4505
- hsa-miR-4689
- hsa-miR-4691-3p
- hsa-miR-4701-3p
- hsa-miR-4749-3p
- hsa-miR-4784
- hsa-miR-5003-3p
- hsa-miR-544a
- hsa-miR-5589-5p
- hsa-miR-5787
- hsa-miR-6071
- hsa-miR-647
- hsa-miR-6510-3p
- hsa-miR-6731-5p
- hsa-miR-6736-5p
- hsa-miR-6738-3p
- hsa-miR-6769a-3p
- hsa-miR-6770-5p
- hsa-miR-6776-5p
- hsa-miR-6788-5p
- hsa-miR-6828-3p
- hsa-miR-6842-3p
- hsa-miR-6858-5p
- hsa-miR-6871-5p
- hsa-miR-6878-5p
- hsa-miR-6887-3p
- hsa-miR-8085
- hsa-miR-93-3p
- hsa-miR-96-5p
